DDX17 (DEAD-box helicase 17)
Homo sapiens, ChIP-Atlas target genes

Method: ChIP-seq peaks within 1 kb of the transcription start site, averaged over public experiments; at most 1,000 genes are listed

Genes ranked by mean peak score (476):
TMSB4Y, NGF, GPM6A, CCT5, ATPSCKMT, LYPD4, EIF2D, PSMB2, PF4, STAG2, MTRNR2L2, MTRNR2L8, GPR85, ZNF438, RGPD2, RGPD1, FAM178B, PIK3R4, CARHSP1, PSG11, RGL1, CIROZ, RIOX2, SH3KBP1, ABCG8,
ABCG5, STAR, N4BP1, GNB5, PLAA, MAPK9, OR11H2, ABR, MICB, MT1F, POLR3K, TRIM11, MTRNR2L9, CHN2, UFSP2, SNX16, OR4X2, EBF1, UPK3BL2, PAXBP1, TMT1A, SDR39U1, RORA, SLC25A30, GNE,
SLFN14, CD1A, ZCCHC12, BANF2, CBLL2, PRMT9, ODF2, CDC50B, MFSD8, TCF4, GP5, DAGLB, OR51I2, CDKL2, TRIM34, ZMYM6, AASDH, NXF2B, NXF2, EMX2, UGT2B4, HLA-F, RGL3, RHOBTB2, ZNF221,
ZDHHC17, AREL1, MIIP, TFCP2, SRA1, NMD3, ELMOD1, RAB3GAP1, CRYBB2, NDUFA10, ADAM19, NDST2, RBMS3, FXYD4, SLC22A16, HAS3, TRMO, TICRR, ZNF417, GTF2I, SPMAP1, SENP7, MEIOSIN, FBXO46, DNASE1,
IFNGR2, MKS1, DCAF1, RNF103, SPOUT1, LCA5, DHRS7, MYLIP, ZMAT1, NOMO2, RBM3, PAX5, SPDYE13, RBM10, NDUFB11, ZC3H6, NELFCD, CMSS1, HMGCL, UCN, NEGR1, C8orf34, MDGA1, CELF4, TIMM17B,
PQBP1, PSG2, CYP4F2, ZNF462, TSTD1, CDK11A, PLA2G7, TRIM23, TRAPPC13, SHLD3, AP2M1, ZMYM3, H6PD, CLEC2L, RPL39L, BNIP5, LDB2, KDM4C, SPTBN4, CABS1, HSP90AA1, INTS5, PYM1, CPLX2, SPINK6,
PAPSS2, STXBP1, STX19, NXPE1, CCN4, GMFB, EFR3B, LRAT, CBFB, SLC39A11, HARBI1, BLCAP, ATG13, HMGA2, SHCBP1L, LY6G6F-LY6G6D, LY6G6F, GALM, MOB1B, PWP1, CA4, RNF183, SPDYE14, SPDYE10, MARCHF2,
CYP11A1, LRWD1, ALKBH4, DNASE2, GP6, SCG5, MFN1, KRTAP10-11, UBXN1, TRIOBP, USP25, OPALIN, TAAR5, LPAR4, IGF1R, HAS2, EHD1, TENT4B, ACOD1, RAP1A, MX2, FBXO9, SLC27A4, OR51A7, ADPRHL1,
BRAT1, PRKDC, RPL6, LGALS8, TNPO2, BCL11A, HBZ, MECOM, TBC1D22A, SPRR4, SHOX2, LAMP2, AIFM2, PTDSS2, HSD17B6, CASP2, KIF18B, DNM1L, SLA2, GPR19, MAP3K19, SPOCK1, PEG3, OR5M8, ELAPOR1,
CRTAP, CFAP276, NEU3, SCN2A, MGAT4A, BNIPL, THUMPD3, THOC6, PAGR1, KLK14, HCFC1R1, FMR1NB, DACT2, ELAC1, NRM, NKX2-5, IQGAP2, BEX3, EVI2A, TTLL11, H4C4, TRIM14, IL27RA, CENPM, ZNF721,
SMG8, PIGG, MBD3L2, SLC4A8, KPNA6, GAS2L3, DIO2, SPATA2, ARID5A, SNX27, BPNT1, MTO1, TRIP12, DCTN6, FBP2, UIMC1, PIK3IP1, NR3C2, ADAP1, PSME3IP1, MRPS31, LCE4A, AFAP1, CHD4, TAGAP,
ZSWIM4, TFF3, OSCP1, TYMS, TMPRSS4, SYNM, SULT1A1, NRP1, IRF6, H2BC3, CYSLTR2, UHMK1, STAU1, KCNJ11, GABRA2, SPATA31J1, PRICKLE1, ADAD1, PRDM6, RNF113B, HSPB9, ZNF28, MBD3L2B, FAM133B, MUC13,
PPP2R2C, LARS1, NUP188, BAIAP2L2, RERE, BMPR1B, ERCC3, CTHRC1, VNN2, TNFRSF10A, RYK, PLXNA4, PCSK1N, NFKBID, MPPED2, HGF, FASTKD2, CERK, CDKL1, RAB10, ATIC, SAXO5, NLRP9, RPN1, PGAP1,
OR6C75, CSRNP2, VAX1, SCML1, RAPGEF2, EN1, ZNF655, POLR3A, NPY4R, CENPI, MAEL, WDR74, BICRAL, WDR43, TUBA3D, SMU1, SETBP1, SDCBP2, RFFL, RENBP, NTMT1, NRXN1, NMNAT2, MPHOSPH6, HPX,
HELB, H2BC10, GLMP, GATA5, FLI1, GARIN2, EFNA5, EDIL3, CSAG3, COL9A1, CHIT1, CACNG2, BBOX1, AGT, ACVR2A, BNIP2, NBPF9, LIMS1, GLO1, FAM209B, RBPJ, IZUMO2, WEE1, AGAP4, RABGAP1L,
ANKRD40, CECR2, PPIAL4F, PPIAL4E, PPIAL4D, NLRP2, SLC71A3P, SYNRG, YEATS4, CD300LF, RGPD4, ZNF611, VOPP1, THG1L, STK39, SERPINB7, PCDHGA7, OBI1, OAS3, MYB, FAM110A, DUSP29, C1orf216, TRAF4, SPINT1,
SIN3B, RPA4, PLEKHG6, NOCT, NFATC4, LYZL1, IL2RA, GPR160, GAS2, EMB, CELF2, CCNA1, CSTB, CRKL, HM13, IPCEF1, DYRK4, CIAO2A, PROX2, BCL9, IRAK2, ZCCHC7, AP1M2, RUFY2, OR14J1,
SRGN, ZNF623, ZNF256, ZNF197, THAP8, SETD6, SAR1A, RSPO3, PSMA6, PRR5, PRG3, PPOX, PGS1, OR7D4, NPHS1, MARCHF10, IMP4, GRAMD1A, GORAB, E2F6, CREM, AADACL4, GSR, CSNK1A1, RPUSD2,
MPLKIP, H2BC26, H2AC25, LOC102724560, CBS, ADAM2, ATP6V0A1, S100A2, RBM19, HINT2, ARSF, ZFP64, SSX4B, SSX4, ZNF510, CD160, RAD51B, MS4A8, GPATCH8, TMA16, KRT222, EDARADD, VGLL1, SUCNR1, KCNH2,
BECN1
